Organism: Homo sapiens
Source: Harmonizome dataset GAD Gene-Disease Associations
Set type: disease
Association: gene-disease associations curated from genetic association studies
Measurement: genetic association by data aggregation from genome-wide association and other genetic association studies

Genes (22):
ABCB1, ARPC2, BTNL2, CCL2, CDH1, CDH3, CTLA4, FCGR2A, HLA-B, HLA-DQB1, HLA-DRB1, HNF4A, IL10, IL10RA, IL1B, IL23R, LAMB1, MICA, PTGS1, SFTPD, SLC26A3, TNF

Gene set: colitis, ulcerative;
